# Signaling by NOTCH3

Organism: Rattus norvegicus
Source: Reactome, Enrichment Map gene sets
Note: members projected from human orthologs

Genes (19):
- Ybx1 (Y box binding protein 1)
- Adam10 (ADAM metallopeptidase domain 10)
- Rps27a (ribosomal protein S27a)
- Psen2 (presenilin 2)
- Ncstn (nicastrin)
- Ubc (ubiquitin C)
- Jag2 (jagged canonical Notch ligand 2)
- Psen1 (presenilin 1)
- Dll4 (delta like canonical Notch ligand 4)
- Jag1 (jagged canonical Notch ligand 1)
- Egf (epidermal growth factor)
- Ubb (ubiquitin B)
- Aph1a (aph-1A gamma-secretase subunit)
- Ubbl1 (ubiquitin B like 1)
- Wwp2 (WW domain containing E3 ubiquitin protein ligase 2)
- Psenen (presenilin enhancer gamma secretase subunit)
- Egfr (epidermal growth factor receptor)
- Notch3 (notch receptor 3)
- Dll1 (delta like canonical Notch ligand 1)

Identifier: R-RNO-9012852.1
